Gene set: BIOCARTA_LONGEVITY_PATHWAY
Species: Homo sapiens
Database: MSigDB 2026.2.Hs, BioCarta pathways
Description: The IGF-1 Receptor and Longevity. A demonstrated means to increase lifespan in a wide range of organisms is through the restriction of caloric intake. Reducing the consumption of calories increases the lifespan of many different organisms, including mice. Although caloric restriction has not been demonstrated experimentally to increase human lifespan, short-term changes in physiological measures like insulin responsiveness have been observed. Caloric restriction not only increases lifespan, but decreases age-related deterioration of systems and physiological responses, reducing age related diseases like cancer and neurodegenerative disease. Caloric restriction in animals reduces the levels of plasma glucose and insulin and reduces inflammatory responses and may reduce oxidative stress through reduced oxidative metabolism, further contributing to the health benefits of reduced calorie intake. The reduction in inflammation may be related to reduces plasma glucose and in humans could reduce an inflammation connection to cancer, heart disease, and Alzheimers disease. Genetic analysis has indicated several genes that influence lifespan, particularly those that alter pituitary development, reduce growth hormone secretion, reduce food intake, and reduce apoptosis (p66 Shc). All of these appear to converge on an IGF-1 receptor pathway and to reproduce many of the effects of caloric restriction. Although dwarf mice with defective growth hormone or IGF-1 signaling also have significantly increased lifespan, humans with defects in growth hormone signaling tend to develop diseases that shorten their lifespan. One of the downstream targets of IGF-1 signaling is to repress stress resistance proteins including antioxidant enzymes like superoxide dismutase, and heat shock proteins, so a reduction in IGF signaling may extend lifespan by increasing the expression of stress resistance genes. The link between caloric restriction and IGF signaling may be that a reduction in food intake reduces the expression of IGF-1, increasing the expression of stress resistance proteins. In addition to the IGF-1R mutation, p66 Shc mutation also increases lifespan without significant aberration of other systems. Shc is a target of IGF-1R phosphorylation, and a major inducer of cellular responses to oxidative stress. Shc increases levels of intracellular reactive oxygen species, repressing the forkhead factor FKHRL1. Alhtough FKHRL1 is also involved in apoptosis, in the absence of Shc, FKHRL1 mediates increased resistance to oxidative stress. Exploration of the genes that induce longevity in animals models may enlighten the role of these genes in human disease and lifespan.

Members (15):
AKT1, CAT, FOXO3, GH1, GHR, HRAS, IGF1, IGF1R, PIK3CA, PIK3CG, PIK3R1, SHC1, SOD1, SOD2, SOD3
